Organism: Caenorhabditis elegans
Source: Alliance of Genome Resources disease annotations
Evidence codes: IEA electronic annotation

Associated genes (3):
- glr-1 (Glutamate receptor 1): implicated via orthology, IEA based on GRIA3 (Hsa)
- glr-2 (Glutamate receptor 2): implicated via orthology, IEA based on GRIA3 (Hsa)
- glr-3 (Glutamate receptor ionotropic, kainate glr-3): implicated via orthology, IEA based on GRIA3 (Hsa)

Disease: syndromic X-linked intellectual disability 94
A syndromic X-linked intellectual disability characterized by moderate intellectual disability with variable occurrence of asthenic body habitus, dysmorphic features, autistic features, macrocephaly, seizures, myoclonic jerks, and hyporeflexia that has material basis in mutation in the GRIA3 gene on chromosome Xq25.
Identifier: DOID:0060823
Synonyms: disrupted sleep-wake cycle with developmental delay and learning difficulty; GRIA3-RELATED CONDITION; MENTAL RETARDATION, X-LINKED, SYNDROMIC 29; mental retardation, X-linked, syndromic, Wu type; MRX94; MRXS29
Parent terms: is a syndromic X-linked intellectual disability
